# response to photooxidative stress

Organism: Xenopus laevis
Source: Gene Ontology annotations
Aspect: biological process
Evidence codes: ISS sequence or structural similarity

Any process that results in a change in state or activity of a cell or organism (in terms of movement, secretion, enzyme production, gene expression, etc.) as the result of a photooxidative stress, the light-dependent generation of active oxygen species. The process begins with detection of the stimulus and ends with a change in state or activity or the cell or organism.

Genes annotated directly (1):
- nxnl1.L (nucleoredoxin like 1 L homeolog): acts upstream of or within, ISS

Identifier: GO:0080183
Parent terms: is a response to oxidative stress
